Gene list: transaminase
Species: Homo sapiens
Database: Harmonizome dataset GeneRIF Biological Term Annotations
Set type: biological term
Association: gene-biological term associations from literature-supported statements describing functions of genes
Measurement: association by literature curation

Genes (11):
GPT GOT1L1 MIR122 HK1 PPA1 KYAT1 ABAT MYH9 MIR21 HFE PNPLA3
